Disease: autosomal recessive cutis laxa type I
Species: Rattus norvegicus
Database: Rat Genome Database disease ontology annotations
Description: A cutis laxa characterized by wrinkled, redundant and sagging inelastic skin and severe systemic manifestations particularly in the lungs, vasculature, and gastrointestinal and genitourinary systems.
Identifier: DOID:0070144
Synonyms: autosomal recessive cutis laxa, I; autosomal recessive cutis laxa type 1
Parent terms: is a Autosomal Recessive Cutis Laxa
Child terms with annotated genes: autosomal recessive cutis laxa type ID (1); autosomal recessive cutis laxa type IB (2); autosomal recessive cutis laxa type IA (1); autosomal recessive cutis laxa type IC (1)
Evidence codes: ISO sequence orthology

Genes annotated directly (2):
- Efemp2 (EGF-like fibulin extracellular matrix protein 2): ISO from ClinVar PMID:20389311
- Fbln5 (fibulin 5): ISO from ClinVar PMID:16374472

Further genes annotated to more specific terms (3):
Efemp1, Gbe1, Ltbp4
